# PMC3063605__F1

Organism: Homo sapiens
Source: Harmonizome dataset PFOCR Pathway Figure Associations 2024
Set type: pathway
Association: protein-pathway associations extracted from figures in published literature
Measurement: association by literature curation

Simplified cartoon of PRR signaling in epithelial cells showing only the canonical pathway of NFKB activation and some of the key receptors, adaptors, and kinases involved (Pathway Figure Optical Character Recognition, )

Genes (11):
DAP, MYD88, TLR1, TLR2, TLR3, TLR4, TLR5, TLR6, TLR7, TLR8, TLR9

Study: PMC3063605
Link: https://pfocr.wikipathways.org/figures/PMC3063605__F1.html
